negative regulation of translation
Candida dubliniensis CD36, Gene Ontology annotations

Any process that stops, prevents, or reduces the frequency, rate or extent of the chemical reactions and pathways resulting in the formation of proteins by the translation of mRNA or circRNA.

Identifier: GO:0017148
Synonyms: down regulation of protein biosynthetic process; down-regulation of protein biosynthetic process; downregulation of protein biosynthetic process; negative regulation of protein anabolism; negative regulation of protein biosynthesis; negative regulation of protein biosynthetic process
Parent terms: is a regulation of translation; is a negative regulation of gene expression; is a negative regulation of protein metabolic process
Regulates: negatively regulates translation
Child terms with annotated genes: negative regulation of translation in response to stress (4); negative regulation of translational initiation (5)
Aspect: biological process
Evidence codes: IEA electronic annotation

Genes annotated directly (1):
- CDC39 (CCR4-NOT core subunit): acts upstream of or within, IEA

Further genes annotated to more specific terms (5):
GCN1, GCN2, HOG1, RMS1, DED1
